Organism: Homo sapiens
Source: Harmonizome dataset GO Biological Process Annotations 2023
Set type: biological process
Association: gene-biological process associations from curated gene annotations
Measurement: association by literature curation

Genes (14):
ACVR1B ACVR1C AGO2 APELA ARHGDIB C1QBP CALR GJA1 NODAL SMURF2 SYDE1 TIMP1 VEGFA YTHDF3

Gene set: regulation of trophoblast cell migration
Any process that modulates the frequency, rate or extent of trophoblast cell migration. (Gene Ontology, GO_1901163)
Link: http://amigo.geneontology.org/amigo/term/GO_1901163
